Gene set: REACTOME_NEGATIVE_REGULATION_OF_DNA_DOUBLE_STRAND_BREAK_RESPONSE
Species: Mus musculus
Database: MSigDB 2026.2.Mm, Reactome pathways
Description: Negative Regulation of DNA Double Strand Break Response
Exact source: R-MMU-9974237

Members (42):
Brca1 Psmc2 Ubc Psmb5 Psmc3 Psma6 Psmd12 Psmd1 Psmd7 Psmb3 Psmb6 Uba52 Psmd13 Psmb4 Psmc6 Psma1 Ubb Psmd6 Ddb1 Psmc5 Rbx1 Psmd14 Bard1 Uba52rt Psma3
Psmb2 Psmd2 Psmb1 Cul4a Psmd3 Psmd11 Psma5 Psmd8 Psmc1 Cul4b Psma7 Adrm1 Psmc4 Psmb7 Psma4 Rps27a Psma2
